microRNA set: negative regulation of bone resorption
Species: Homo sapiens
Database: miEAA, miRPathDB GO Biological process mature

microRNAs (1):
- hsa-miR-218-1-3p
